Organism: Homo sapiens
Source: ChEA3 tissue library, ovary
Content: genes co-expressed with the factor in samples of this tissue

Co-expressed genes (300):
ZNF701, ZNF468, ZNF816, SHOC2, ZNF808, LRIF1, MIER1, ANKRA2, NRBF2, ZNF845, FAM133B, MYNN, AP5M1, MTIF3, METTL18, ZBED11, TMTC3, ZNF836, PPIL4, PPP2R5C, RWDD3, TMEM60, YIPF5, ALG6, COQ10B,
ZNF271P, TRAF6, LAMTOR3, PDCD10, STXBP3, FASTKD2, ZNF525, YPEL5, PEX13, SHTN1, RNF6, TAX1BP1, GSKIP, CIBAR1, MTPAP, GPBP1L1, CAPZA1, ZNF480, GGPS1, TXNL1, ZMYM5, THUMPD3, SCP2, LMBRD1, VNN3P,
C6orf62, CRNKL1, NIPSNAP3A, FAM204A, ING3, APOOL, BROX, PAN3, ASCC1, MOB4, BLZF1, ZNF880, GNL2, CAPZA2, ARID5B, GPHRB, SUMO1, ZNF28, MEAF6, TES, RCHY1, R3HCC1L, HIBCH, FBXO3, ZNF721,
ATP6V1G1, TMEM59, IKZF5, TMEM50B, COMMD3, RAB5A, MORN2, UBE2B, ATP6V1A, TMEM139, ZNF140, CXADR, SNAP23, IFTAP, GABARAPL2, PPP1CB, COXFA4, BCAP29, ZNF32, IQCB1, C14orf119, ELF1, COMMD6, RAB18, ZNF160,
BORCS7, MOCS2, MMADHC, COA6, CDKAL1, FAIM, ZMPSTE24, SRFBP1, ZBTB21, STAM2, CFAP36, USPL1, STK38, ZNF649, MAK, FPGT, PNRC2, CYP20A1, RP11-451O13.1, LAPTM4A, MOSPD1, CGRRF1, CWC22, ATAD1, PLS3,
SUCLA2, FASTKD1, IMMP2L, PTEN, ARL1, UFM1, MRPL50, CRIPT, ZFP2, TMEM14A, SAMTOR, PSENEN, ASF1A, LAMP2, RAMAC, VPS35, PPP2R3C, CDC42, ARMC8, RBM48, SLX4IP, AFTPH, MAIP1, SCFD1, BCL10,
SEC22B, HIKESHI, EMC2, GPBP1, ZNF184, FOXN2, ZMYM1, VPS26A, SLC66A1LP, VN1R108P, ZNF138, COPS4, GORAB, ATP6V0E1, C4orf33, RBX1, POLR2K, DENND10, SKIL, NCK1, SMIM30, SOCS6, TMBIM4, TMEM230, LIG4,
CACUL1, ABI1, ZNF611, SBNO1, NUDT19, TTC39C, C8orf48, SLC35A1, RPAP3, PSMD10, ARF4, C1GALT1C1, CALM2, CPSF3, RNF19A, CFAP144, PARD6B, RPL7P32, OCIAD2, PIAS1, ZBTB6, KRTCAP3, STAG1, ITCH, SYF2,
TM9SF2, SDHD, TBK1, HMGN3, CCDC82, RP11-2J18.1, NAA20, SNX16, ASNSD1, PRPF38A, PPCS, PPP3CA, CHMP2A, FNIP1, ZDHHC6, LRRC40, RPF2, IFI16, PSME2, SH3BGRL, CEBPZ, RARS2, GDAP2, SAP18, MTRES1,
STAM, SNX6, TMEM35B, ORC3, SEM1, CEPT1, C1D, ZNF410, PAFAH1B2, RNF13, CA13, COPS2, LIN7C, UFC1, RP11-313P13.4, ZNF107, RP3-341D10.1, NDUFAF4, DERA, NDUFB3, CCL7, DLD, NPC2, BSND, RO60,
RINT1, SAR1A, ANXA3, ACADM, KLF10, TLR3, FASTKD3, ARL6IP5, CCDC126, RLF, BAG5, LYSMD3, DCUN1D1, REEP5, COMMD8, SKP1, ZNF610, COPB1, PGGT1B, SYPL1, DRAM2, GNAI3, OMA1, ZNF25, FAM135A,
HIGD1A, DSG2, ZNF143, ZNF267, B2M, PCNP, C3orf38, RAB9A, SPART, SRSF10, DCPH1, USP2, ALG5, TVP23B, MORC3, HSBP1, GNPAT, THOC2, ATG5, LNX1, STX8, UCHL3, DPY30, KATNBL1, ZSCAN21

Transcription factor: ZNF600 (zinc finger protein 600)
